Organism: Homo sapiens
Source: Harmonizome dataset DGIdb Drug Targets 2026
Set type: drug
Association: protein-drug associations by data aggregation and curation
Measurement: association by data aggregation

Genes (29):
- EEF2K (eukaryotic elongation factor 2 kinase)
- HLA-DQA1 (major histocompatibility complex, class II, DQ alpha 1)
- NF2 (NF2, moesin-ezrin-radixin like (MERLIN) tumor suppressor)
- ERBB2 (erb-b2 receptor tyrosine kinase 2)
- ABCB11 (ATP binding cassette subfamily B member 11)
- ERBB3 (erb-b2 receptor tyrosine kinase 3)
- ERBB4 (erb-b2 receptor tyrosine kinase 4)
- CDKN1B (cyclin dependent kinase inhibitor 1B)
- NRG1 (neuregulin 1)
- HLA-C (major histocompatibility complex, class I, C)
- CCND1 (cyclin D1)
- EGFR (epidermal growth factor receptor)
- HLA-A (major histocompatibility complex, class I, A)
- CYP3A5 (cytochrome P450 family 3 subfamily A member 5)
- HLA-B (major histocompatibility complex, class I, B)
- BIRC5 (baculoviral IAP repeat containing 5)
- PIK3CA (phosphatidylinositol-4,5-bisphosphate 3-kinase catalytic subunit alpha)
- PGR (progesterone receptor)
- HLA-DRB1 (major histocompatibility complex, class II, DR beta 1)
- BRAF (B-Raf proto-oncogene, serine/threonine kinase)
- PTEN (phosphatase and tensin homolog)
- AURKB (aurora kinase B)
- ESR2 (estrogen receptor 2)
- RET (ret proto-oncogene)
- KRAS (KRas proto-oncogene, GTPase)
- ESR1 (estrogen receptor 1)
- MET (MET proto-oncogene, receptor tyrosine kinase)
- YES1 (YES proto-oncogene 1, Src family tyrosine kinase)
- CYP3A4 (cytochrome P450 family 3 subfamily A member 4)

Set: LAPATINIB
Link: https://dgidb.org/results?searchType=drug&searchTerms=LAPATINIB
